Organism: Xenopus tropicalis
Source: Alliance of Genome Resources disease annotations
Evidence codes: IEA electronic annotation

Associated genes (1):
- rb1: implicated via orthology, IEA based on RB1 (Hsa)

Disease: familial retinoblastoma
Identifier: DOID:4648
Synonyms: familial retinoblastomas; hereditary retinoblastoma; hereditary retinoblastomas
Parent terms: is a retinoblastoma
